Organism: Xenopus tropicalis
Source: Gene Ontology annotations
Aspect: biological process
Evidence codes: IBA biological aspect of ancestor; IEA electronic annotation

Genes annotated directly (1):
- kit (KIT proto-oncogene receptor tyrosine kinase): acts upstream of or within, IEA | involved in, IBA

GO term: Kit signaling pathway
The series of molecular signals initiated by the binding of stem cell factor to the tyrosine kinase receptor KIT on the surface of a target cell, and ending with regulation of a downstream cellular process, e.g. transcription. Stem cell factor (KIT ligand) binding to the receptor Kit mediates receptor dimerization, activation of its intrinsic tyrosine kinase activity and autophosphorylation. The activated receptor then phosphorylates various substrates, thereby activating distinct signaling cascades within the cell that trigger a change in state or activity of the cell.
Identifier: GO:0038109
Synonyms: Kit signalling pathway; SCF signaling pathway; stem cell factor receptor signaling pathway; stem cell factor signaling pathway
Parent terms: is a cell surface receptor protein tyrosine kinase signaling pathway; is a cytokine-mediated signaling pathway; part of cellular response to stem cell factor stimulus
